# positive regulation of receptor clustering (GO:1903911)

Organism: Mus musculus
Source: miEAA, GO Annotations indirect mature

microRNAs (14):
- mmu-miR-1195
- mmu-miR-1199-5p
- mmu-miR-130b-3p
- mmu-miR-181b-5p
- mmu-miR-29b-2-5p
- mmu-miR-301b-3p
- mmu-miR-3065-5p
- mmu-miR-3082-5p
- mmu-miR-3089-5p
- mmu-miR-466l-3p
- mmu-miR-541-5p
- mmu-miR-665-3p
- mmu-miR-690
- mmu-miR-804
